H3K27ac_IMR90 (part 3 of 3)
Homo sapiens, Harmonizome dataset Roadmap Epigenomics Histone Modification Site Profiles

Set type: histone modification site profile
Association: gene-histone modification site profile associations by modification of histone near gene in cell or tissue
Measurement: histone DNA-binding by ChIP-seq

Genes, continued:
RIDA, RILP, RILPL2, RIMKLB, RIMOC1, RIOK1, RIOK2, RIOX2, RIPK2, RIPOR3, RITA1, RMC1, RMND1, RMND5A, RMND5B, RNASEH1, RNASEL, RNASET2, RND2, RNF11, RNF111, RNF113A, RNF115, RNF121, RNF123,
RNF126, RNF135, RNF138P1, RNF139, RNF144B, RNF166, RNF170, RNF182, RNF19B, RNF20, RNF207, RNF215, RNF25, RNF32, RNF32-DT, RNF34, RNF4, RNF40, RNF8, RNFT1, RNGTT, RNLS, RNMT, RNPC3, RNPS1,
RNU11, RNU4ATAC, RO60, ROCK2, ROPN1L, RPA1, RPA2, RPAIN, RPAP1, RPAP2, RPAP3, RPE, RPF1, RPF2, RPGRIP1L, RPIA, RPL13, RPL15, RPL21, RPL21P28, RPL22, RPL22L1, RPL23AP7, RPL23AP82, RPL26,
RPL27, RPL30, RPL36AL, RPL37A, RPL39, RPL39L, RPL4, RPL5, RPL7A, RPL7L1, RPL9, RPLP1, RPN1, RPP25L, RPP30, RPP40, RPPH1, RPRD1A, RPRD1B, RPS12, RPS15, RPS20, RPS21, RPS25, RPS28,
RPS3A, RPS6KA3, RPS6KA6, RPS6KB1, RPS6KB2, RPS6KC1, RPSA, RPUSD1, RPUSD2, RPUSD3, RPUSD4, RRAGB, RRAGC, RRM2, RRN3, RRN3P2, RRP1, RRP15, RRP7A, RRP7BP, RSAD1, RSF1, RSL1D1, RSL24D1, RSPH3,
RSPH4A, RSPRY1, RSRC1, RSRP1, RSU1, RTCA, RTF2, RTKN2, RTL3, RTL5, RTL8A, RTN4IP1, RTP4, RTRAF, RTTN, RUFY2, RUNDC1, RUNDC3B, RUNX2, RUSF1, RUVBL1, RWDD2B, RWDD3, RWDD4, RXYLT1,
RYBP, RYK, S100PBP, S1PR5, SAAL1, SAC3D1, SACK1B, SAFB, SAFB2, SAMD10, SAMD12, SAMD15, SAMD4A, SAMD4B, SAMD5, SAMD8, SAMD9, SAMM50, SAMTOR, SANBR, SAP130, SAP18, SAP30BP, SAP30L, SAPCD2,
SAR1B, SARAF, SARS2, SASH1, SASS6, SAT1, SAV1, SAXO2, SAXO6, SAYSD1, SBDS, SBDSP1, SBK1, SBSN, SC5D, SCAF11, SCAF8, SCAMP1, SCAMP2, SCAMP5, SCAP, SCARB1, SCARNA16, SCARNA2, SCARNA3,
SCCPDH, SCD, SCFD1, SCFD2, SCG5, SCGB1A1, SCLY, SCMH1, SCML2, SCN1B, SCN4B, SCN5A, SCN9A, SCNM1, SCO1, SCO2, SCPEP1, SCRIB, SCRN3, SCUBE3, SCYL2, SCYL3, SDAD1, SDC3, SDCBP,
SDF2, SDF2L1, SDHAF1, SDHAF2, SDHAF4, SDHAP1, SDHAP2, SDHB, SDHC, SDHD, SDSL, SEC11A, SEC11C, SEC14L1, SEC14L5, SEC16A, SEC22A, SEC22B, SEC22C, SEC23IP, SEC24B, SEC24C, SEC31A, SEC61B, SEC61G,
SEC62, SECTM1, SEH1L, SEL1L3, SELENOF, SELENOI, SELENOK, SELENON, SELENOP, SEM1, SEMA3A, SEMA3C, SEMA4B, SEMA4F, SEMA5A, SEMA6C, SENP1, SENP2, SENP3, SENP3-EIF4A1, SENP5, SENP7, SEPHS1, SEPHS2, SEPSECS,
SEPTIN11, SEPTIN5, SEPTIN7P9, SERBP1, SERGEF, SERHL2, SERINC1, SERP1, SERP2, SERPINB8, SERTAD2, SESN1, SESN3, SESTD1, SETD2, SETD3, SETD5, SETD6, SETDB1, SETDB2, SF1, SF3A1, SF3B1, SF3B2, SF3B3,
SF3B4, SF3B5, SF3B6, SFI1, SFPQ, SFSWAP, SFT2D1, SFT2D2, SFXN2, SFXN4, SGCB, SGCE, SGF29, SGK1, SGMS1, SGO1, SGO2, SGPP1, SGSH, SGSM2, SGTA, SGTB, SH2B1, SH2D4A, SH2D5,
SH3BGRL, SH3BGRL2, SH3GL1, SH3KBP1, SH3TC2, SHARPIN, SHC3, SHISA5, SHKBP1, SHMT1, SHOC2, SHPK, SHPRH, SHROOM2, SHROOM4, SIAE, SIAH2, SIGMAR1, SIK1, SIKE1, SIL1, SIM2, SIRAL1, SIRPA, SIRT2,
SIRT3, SIRT5, SIRT6, SKA1, SKA2, SKA3, SKAP2, SKIC8, SKIL, SLAIN2, SLC10A3, SLC10A7, SLC12A2, SLC12A6, SLC12A9, SLC15A4, SLC16A1, SLC16A12, SLC16A13, SLC16A5, SLC17A5, SLC18B1, SLC1A1, SLC22A17, SLC22A4,
SLC25A1, SLC25A12, SLC25A14, SLC25A16, SLC25A17, SLC25A19, SLC25A20, SLC25A21, SLC25A27, SLC25A28, SLC25A32, SLC25A33, SLC25A38, SLC25A4, SLC25A40, SLC25A43, SLC25A44, SLC25A46, SLC25A5-AS1, SLC25A53, SLC26A11, SLC26A2, SLC27A3, SLC27A4, SLC29A1,
SLC29A3, SLC2A12, SLC2A4, SLC2A6, SLC30A4, SLC30A6, SLC30A7, SLC33A1, SLC33A2, SLC35A2, SLC35A3, SLC35A4, SLC35A5, SLC35B1, SLC35B3, SLC35B4, SLC35D2, SLC35E1, SLC35E2A, SLC35E3, SLC35E4, SLC35G2, SLC35H1, SLC37A2, SLC37A3,
SLC38A10, SLC38A12, SLC38A4, SLC38A6, SLC38A7, SLC38A9, SLC39A1, SLC39A11, SLC39A14, SLC39A3, SLC39A6, SLC39A8, SLC39A9, SLC3A2, SLC40A1, SLC41A1, SLC43A2, SLC44A1, SLC44A3, SLC46A3, SLC48A1, SLC4A11, SLC4A1AP, SLC4A3, SLC4A8,
SLC50A1, SLC51B, SLC52A2, SLC5A3, SLC5A6, SLC60A2, SLC66A1, SLC66A1LP, SLC66A3, SLC67A2, SLC68A1, SLC6A17, SLC6A8, SLC6A9, SLC71A2, SLC71A3P, SLC7A2, SLC7A5, SLC7A6OS, SLC8A1, SLC9A3-OT1, SLC9A6, SLC9A7P1, SLC9A8, SLC9B1,
SLC9C1, SLC9D1, SLCO2A1, SLCO3A1, SLF1, SLFN11, SLFN12, SLFN12L, SLIRP, SLIRP-OT1, SLIT2, SLK, SLMAP, SLMO2-ATP5E, SLTM, SLU7, SLX4, SLX9, SMAD4, SMAGP, SMAP1, SMARCAD1, SMARCAL1, SMARCB1, SMARCC2,
SMARCD1, SMARCD3, SMARCE1, SMC1A, SMC1B, SMC3, SMC5, SMC6, SMCR8, SMDT1, SMG1, SMG6, SMG7-AS1, SMG8, SMIM10, SMIM11, SMIM14, SMIM15, SMIM20, SMIM26, SMIM43, SMIM5, SMIM7, SMIM8, SMNDC1,
SMO, SMPD1, SMPD2, SMPD4, SMU1, SMUG1, SMYD2, SMYD3, SMYD4, SMYD5, SNAP47, SNAPC3, SNAPC5, SNAPIN, SNCAIP, SND1, SNED1, SNF8, SNHG1, SNHG11, SNHG12, SNHG20, SNHG28, SNHG4, SNHG5,
SNHG7, SNIP1, SNORA14B, SNORA16A, SNORA21, SNORA3A, SNORA49, SNORA6, SNORA71D, SNORA7A, SNORA9, SNORD110, SNORD11B, SNORD28, SNORD32A, SNORD35B, SNORD44, SNORD45A, SNORD45C, SNORD46, SNORD5, SNORD58A, SNORD60, SNORD65, SNORD68,
SNORD70, SNORD75, SNORD77, SNORD87, SNPH, SNRK, SNRNP200, SNRNP35, SNRNP40, SNRNP48, SNRPA, SNRPA1, SNRPB2, SNRPC, SNRPD1, SNRPD3, SNRPE, SNRPF, SNTA1, SNUPN, SNW1, SNX1, SNX13, SNX14, SNX16,
SNX17, SNX24, SNX3, SNX30, SNX32, SNX4, SNX6, SNX7, SNX8, SOAT1, SOBP, SOCS4, SOCS7, SOD3, SON, SORBS1, SORL1, SOS2, SOX5, SP110, SP140L, SP2, SP4, SPA17, SPAG16,
SPAG5, SPAG5-AS1, SPAG9, SPART, SPART-AS1, SPAST, SPATA13, SPATA17, SPATA20, SPATA24, SPATA33, SPATA6L, SPATA7, SPC25, SPCS1, SPDYA, SPECC1, SPEF2, SPESP1, SPG21, SPG7, SPHK1, SPICE1, SPIDR, SPIN2B,
SPIN3, SPINDOC, SPINT2, SPIRE1, SPIRE2, SPMIP4, SPNS1, SPOPL, SPOUT1, SPPL2B, SPPL3, SPR, SPRING1, SPRTN, SPRY2, SPRY3, SPRYD3, SPRYD4, SPRYD7, SPTAN1, SPTLC3, SPTSSA, SPTY2D1, SQSTM1, SRCAP,
SREBF2, SREK1, SREK1IP1, SRFBP1, SRGAP1, SRP14, SRP54, SRP68, SRPK2, SRPRA, SRPX, SRR, SRRD, SRRM1, SRRT, SRSF11, SRSF5, SRXN1, SS18, SSBP1, SSBP2, SSBP3, SSC5D, SSH2, SSH3,
SSR2, SSR3, SSR4, SSRP1, SSU72, SSX2IP, ST13, ST20, ST3GAL3, ST3GAL4, ST6GALNAC2, ST6GALNAC3, ST7-AS1, ST7-OT4, ST7L, ST8SIA6, STAG3L2, STAG3L3, STAG3L4, STAMBP, STAR, STARD10, STARD3, STARD4, STARD5,
STARD7, STARD8, STARD9, STAT3, STAT5B, STAT6, STAU2, STEAP1, STEAP2, STEAP3, STEEP1, STIM1, STIM2, STK25, STK3, STK32B, STK36, STK4, STOML1, STON1-GTF2A1L, STOX1, STPG1, STPG2, STRADA, STRADB,
STRBP, STRIP2, STRN, STRN3, STT3A, STT3B, STX11, STX12, STX17, STX18, STX1B, STX2, STX4, STX5, STXBP4, STXBP6, STYX, STYXL1, SUCLA2, SUCLG1, SUCLG2, SUCO, SUGCT, SUGP2, SUGT1,
SULT1C4, SULT4A1, SUMF1, SUMF2, SUMO2, SUMO3, SUOX, SUPT16H, SUPT3H, SUPT4H1, SUPT6H, SUPT7L, SUPV3L1, SURF1, SURF2, SURF4, SURF6, SUSD6, SUV39H1, SUZ12, SUZ12P1, SV2A, SVEP1, SVIL, SVIP,
SWAP70, SWI5, SYCE2, SYCE3, SYF2, SYNCRIP, SYNJ2BP, SYNJ2BP-COX16, SYNPO2, SYNRG, SYPL2, SYS1-DBNDD2, SYT12, SYT15, SYT3, SYTL1, SYVN1, SZT2, TAB1, TAB3, TACC3, TACO1, TACR1, TADA1, TADA2A,
TADA2B, TADA3, TAF11, TAF12, TAF13, TAF1A, TAF1C, TAF2, TAF3, TAF4, TAF4B, TAF5, TAF5L, TAF6, TAF7, TAF9B, TAMM41, TANGO6, TAOK1, TAOK3, TAPBPL, TAPT1, TARDBP, TARS2, TASOR,
TASP1, TATDN1, TATDN3, TBC1D14, TBC1D16, TBC1D19, TBC1D22A, TBC1D22B, TBC1D24, TBC1D25, TBC1D32, TBC1D4, TBC1D7, TBC1D8, TBC1D8B, TBC1D9, TBC1D9B, TBCA, TBCB, TBCC, TBCCD1, TBCD, TBCE, TBCK, TBK1,
TBL1XR1, TBL3, TBXA2R, TCAF2, TCEAL3, TCEAL9, TCF7, TCFL5, TCHP, TCIM, TCN2, TCOF1, TCP1, TCP11L2, TCTA, TCTN1, TCTN3, TDP1, TDP2, TEAD4, TEC, TECPR1, TECPR2, TEDC2, TEF,
TEFM, TEKT3, TELO2, TEN1, TEN1-CDK3, TENM2, TENT2, TENT5A, TERF1, TESK1, TESMIN, TEX10, TEX2, TEX22, TEX30, TEX9, TFAM, TFAP2E, TFB1M, TFDP2, TFIP11, TFPI, TGFB3, TGFBRAP1, TGIF2,
TGIF2-RAB5IF, TGS1, THADA, THAP1, THAP10, THAP12, THAP3, THAP4, THAP5, THAP7, THAP7-AS1, THAP8, THBS3, THG1L, THNSL1, THOC1, THOC5, THOC7, THRAP3, THSD1P1, THUMPD3, THYN1, TICAM2, TIGAR, TIGD1,
TIGD3, TIGD4, TIGD5, TIGD6, TIGD7, TIMELESS, TIMM10, TIMM10B, TIMM13, TIMM17A, TIMM17B, TIMM22, TIMM23, TIMM29, TIMM9, TIMMDC1, TIPE1, TIPIN, TIRAP, TJP1, TK2, TLCD1, TLE1, TLE3, TLE4,
TLE6, TLK2, TLL2, TLR3, TLR5, TM2D1, TM2D3, TM7SF2, TM9SF1, TM9SF3, TMA16, TMC7, TMCC1, TMCO1, TMCO4, TMCO6, TMED1, TMED2, TMED4, TMED7, TMED7-TICAM2, TMED8, TMEM100, TMEM106A, TMEM106B,
TMEM106C, TMEM115, TMEM116, TMEM117, TMEM119, TMEM120B, TMEM121B, TMEM126A, TMEM127, TMEM128, TMEM129, TMEM131L, TMEM135, TMEM138, TMEM140, TMEM141, TMEM143, TMEM144, TMEM147, TMEM14A, TMEM14B, TMEM154, TMEM160, TMEM161B, TMEM164,
TMEM167A, TMEM169, TMEM171, TMEM176A, TMEM177, TMEM184C, TMEM185B, TMEM186, TMEM192, TMEM198B, TMEM200B, TMEM201, TMEM203, TMEM204, TMEM208, TMEM216, TMEM217, TMEM219, TMEM220, TMEM222, TMEM230, TMEM234, TMEM237, TMEM240, TMEM242,
TMEM243, TMEM244, TMEM25, TMEM250, TMEM255B, TMEM258, TMEM260, TMEM263, TMEM267, TMEM35B, TMEM38B, TMEM39A, TMEM41B, TMEM42, TMEM45A, TMEM52, TMEM54, TMEM59, TMEM59L, TMEM62, TMEM63B, TMEM64, TMEM67, TMEM68, TMEM71,
TMEM80, TMEM86A, TMEM8B, TMEM9, TMEM94, TMEM97, TMEM9B, TMF1, TMLHE, TMPPE, TMTC2, TMTC3, TMUB2, TMX1, TMX2, TMX2-CTNND1, TMX3, TMX4, TNFAIP3, TNFAIP6, TNFAIP8, TNFRSF14, TNFRSF17, TNFSF12, TNFSF12-TNFSF13,
TNFSF13, TNFSF13B, TNFSF9, TNKS, TNKS2, TNPO3, TNRC18, TNRC6A, TNRC6B, TOB2, TOGARAM1, TOLLIP, TOM1L2, TOMM20L, TOMM22, TOMM40, TOMM5, TOMM6, TOMM70, TONSL, TOP1, TOP1MT, TOP2B, TOP3A, TOP3B,
TOP6BL, TOPBP1, TOPORS, TOR2A, TOR3A, TOR4A, TOX4, TP53, TP53BP1, TP53BP2, TPD52L2, TPGS1, TPGS2, TPI1P2, TPM4, TPMT, TPR, TPRG1L, TPRKB, TPST2, TPT1, TRA2A, TRABD, TRAF3IP2-AS1, TRAF4,
TRAF7, TRAIP, TRAK2, TRAM1, TRAM1L1, TRAP1, TRAPPC1, TRAPPC10, TRAPPC11, TRAPPC13, TRAPPC2L, TRAPPC3, TRAPPC4, TRAPPC6B, TRAPPC8, TRAPPC9, TREM1, TRHDE, TRIAP1, TRIB1, TRIM11, TRIM13, TRIM14, TRIM17, TRIM21,
TRIM23, TRIM25, TRIM3, TRIM32, TRIM33, TRIM35, TRIM37, TRIM38, TRIM4, TRIM41, TRIM44, TRIM45, TRIM46, TRIM52, TRIM54, TRIM59, TRIM61, TRIM62, TRIM9, TRIOBP, TRIP11, TRIP12, TRIP13, TRIP4, TRIP6,
TRIT1, TRMO, TRMT10B, TRMT10C, TRMT11, TRMT13, TRMT2A, TRMT44, TRMT5, TRMT6, TRMT61A, TRMT61B, TRNAU1AP, TRNT1, TROAP, TRPA1, TRPC1, TRPC4, TRPC4AP, TRPT1, TRUB1, TSACC, TSC1, TSEN34, TSG101,
TSGA10, TSKU, TSLIG2, TSLIG3A, TSLP, TSN, TSNARE1, TSNAX, TSNAX-DISC1, TSPAN10, TSPAN12, TSPAN13, TSPAN17, TSPAN2, TSPAN31, TSPAN6, TSPAN9, TSPYL2, TSPYL3, TSPYL5, TSR1, TSR2, TSR3, TST, TSTD2,
TTBK2, TTC1, TTC12, TTC14, TTC16, TTC17, TTC19, TTC21B, TTC27, TTC28, TTC28-AS1, TTC3, TTC33, TTC39B, TTC39C, TTC4, TTC41P, TTC5, TTC7A, TTC7B, TTF2, TTI1, TTI2, TTK, TTLL1,
TTLL12, TTLL13, TTLL3, TTLL5, TTLL7, TUBA1B, TUBA1C, TUBA8, TUBB2A, TUBB3, TUBB4B, TUBB6, TUBD1, TUBE1, TUBGCP3, TUBGCP4, TUBGCP5, TUFM, TUG1, TUSC3, TUT1, TUT4, TUT7, TVP23B, TVP23C,
TVP23C-CDRT4, TWF1, TWIST1, TWNK, TXLNB, TXLNG, TXN, TXN2, TXNDC11, TXNDC12, TXNDC8, TXNRD3, TYK2, TYMSOS, TYSND1, TYW2, TYW3, TYW5, U2AF1, U2AF1L4, U2SURP, UAP1L1, UBA6, UBA7, UBAC2,
UBAC2-AS1, UBAP2, UBAP2L, UBB, UBE2C, UBE2D3, UBE2D4, UBE2E2, UBE2F, UBE2F-SCLY, UBE2G2, UBE2K, UBE2Q2P1, UBE2R2, UBE2S, UBE2V2, UBE2W, UBE3A, UBE4A, UBE4B, UBFD1, UBL5, UBL7, UBLCP1, UBN1,
UBN2, UBR1, UBR7, UBTD1, UBTD2, UBXN1, UBXN2A, UBXN2B, UBXN8, UCHL3, UCHL5, UCK1, UCKL1, UCKL1-AS1, UCP2, UFC1, UFL1, UFM1, UFSP1, UFSP2, UGDH, UGGT1, UGGT2, ULBP2, ULBP3,
ULK3, ULK4, UNC119, UNC13B, UNC45A, UNC50, UNKL, UPF2, UPF3A, UPF3B, UPRT, UQCC1, UQCC2, UQCR10, UQCR11, UQCRB, UQCRC2, UQCRQ, URB1, URB1-DT, URB2, URGCP, UROD, UROS, USE1,
USF2, USF3, USP15, USP16, USP18, USP20, USP24, USP25, USP28, USP3, USP31, USP34, USP40, USP42, USP49, USP51, USP53, USP6NL, USP7, USP8, USP9X, USPL1, UST, UTP14A, UTP18,
UTP20, UTP25, UTP3, UTP4, UTP6, UTS2B, UVRAG, UVSSA, VAMP1, VAMP2, VAMP3, VAMP7, VANGL2, VASH1, VASP, VAV2, VCF2, VCPIP1, VCPKMT, VDAC2, VDAC3, VEZF1, VEZT, VHL, VIRMA,
VKORC1L1, VMA12, VMA21, VMAC, VMP1, VNN3P, VPS11, VPS13B, VPS13C, VPS16, VPS18, VPS26A, VPS26B, VPS26C, VPS28, VPS33A, VPS33B, VPS35, VPS35L, VPS37A, VPS39, VPS4A, VPS4B, VPS50, VPS53,
VPS54, VPS8, VPS9D1, VRK2, VRK3, VSIG10, VSTM5, VTA1, VTI1A, VTRNA1-2, VWA5A, VWA8, WAPL, WARS2, WASF1, WASF2, WASF3, WASHC2A, WASHC2C, WASHC3, WASHC5, WBP1, WBP11, WBP1L, WBP2,
WBP2NL, WDFY3, WDFY3-AS2, WDHD1, WDPCP, WDR11, WDR12, WDR18, WDR19, WDR25, WDR26, WDR27, WDR3, WDR31, WDR33, WDR35, WDR37, WDR4, WDR43, WDR45, WDR45B, WDR48, WDR5, WDR53, WDR54,
WDR55, WDR59, WDR5B, WDR6, WDR62, WDR7, WDR70, WDR73, WDR75, WDR77, WDR81, WDR82, WDR83, WDR83OS, WDR89, WDR90, WDR91, WDR93, WDSUB1, WFDC3, WFIKKN2, WHAMMP2, WHAMMP3, WHRN, WIPF1,
WNK1, WNK3, WNT10B, WNT9A, WSB2, WWC1, WWC2, WWC2-AS2, WWOX, WWP1, WWTR1-AS1, XAB2, XKR6, XKR8, XPA, XPC, XPNPEP2, XPNPEP3, XPO4, XPO5, XPOT, XPR1, XRCC1, XRCC2, XRCC4,
XRCC5, XRCC6, XRN1, XRN2, XTBD1, XYLB, XYLT1, YAE1, YAF2, YAP1, YARS1, YARS2, YBEY, YBX1, YDJC, YEATS4, YES1, YIF1A, YIF1B, YIPF1, YIPF2, YIPF3, YIPF4, YIPF5, YIPF6,
YJU2, YJU2B, YLPM1, YOD1, YPEL1, YPEL3, YTHDC2, YTHDF1, YTHDF3, YWHAB, YWHAH, YWHAH-AS1, YY1AP1, ZBED11, ZBED3, ZBED5, ZBED8, ZBTB1, ZBTB11, ZBTB20, ZBTB24, ZBTB26, ZBTB3, ZBTB35, ZBTB4,
ZBTB40, ZBTB41, ZBTB44, ZBTB45, ZBTB48, ZBTB49, ZBTB6, ZC2HC1A, ZC3H10, ZC3H12C, ZC3H13, ZC3H15, ZC3H18, ZC3H6, ZC3H8, ZC3HAV1L, ZC3HC1, ZCCHC10, ZCCHC14, ZCCHC17, ZCCHC2, ZCCHC7, ZCCHC8, ZCCHC9, ZCRB1,
ZDBF2, ZDHHC1, ZDHHC12, ZDHHC14, ZDHHC16, ZDHHC17, ZDHHC18, ZDHHC20, ZDHHC21, ZDHHC23, ZDHHC24, ZDHHC3, ZDHHC4, ZDHHC5, ZDHHC6, ZDHHC7, ZEB1, ZEB1-AS1, ZER1, ZFAND1, ZFAND2A, ZFAND3, ZFAND4, ZFAS1, ZFAT,
ZFP1, ZFP2, ZFP28, ZFP3, ZFP30, ZFP36, ZFP37, ZFP41, ZFP62, ZFP69, ZFP69B, ZFP90, ZFPM2, ZFTA, ZFTRAF1, ZFYVE16, ZFYVE19, ZFYVE26, ZFYVE9, ZHX1-C8orf76, ZHX2, ZIK1, ZKSCAN2, ZKSCAN4, ZKSCAN7,
ZMAT3, ZMPSTE24, ZMYM3, ZMYM4, ZMYND10, ZMYND12, ZNF10, ZNF106, ZNF107, ZNF112, ZNF114, ZNF12, ZNF121, ZNF132, ZNF133, ZNF134, ZNF135, ZNF138, ZNF14, ZNF140, ZNF141, ZNF142, ZNF143, ZNF154, ZNF155,
ZNF165, ZNF17, ZNF174, ZNF18, ZNF180, ZNF182, ZNF189, ZNF195, ZNF20, ZNF202, ZNF205, ZNF207, ZNF211, ZNF212, ZNF213, ZNF214, ZNF22-AS1, ZNF221, ZNF222, ZNF223, ZNF225, ZNF226, ZNF227, ZNF229, ZNF230,
ZNF232, ZNF234, ZNF239, ZNF24, ZNF25, ZNF250, ZNF252P, ZNF252P-AS1, ZNF254, ZNF256, ZNF257, ZNF26, ZNF260, ZNF263, ZNF266, ZNF268, ZNF271P, ZNF273, ZNF275, ZNF276, ZNF283, ZNF284, ZNF285, ZNF286A, ZNF286B,
ZNF3, ZNF30, ZNF300, ZNF300P1, ZNF302, ZNF304, ZNF317, ZNF318, ZNF32, ZNF321P, ZNF322, ZNF324B, ZNF326, ZNF329, ZNF331, ZNF333, ZNF334, ZNF33B, ZNF34, ZNF343, ZNF346, ZNF35, ZNF350, ZNF354C, ZNF358,
ZNF365, ZNF37BP, ZNF382, ZNF384, ZNF391, ZNF397, ZNF410, ZNF414, ZNF417, ZNF418, ZNF420, ZNF426, ZNF428, ZNF429, ZNF43, ZNF430, ZNF431, ZNF432, ZNF433, ZNF436, ZNF44, ZNF440, ZNF441, ZNF442, ZNF443,
ZNF444, ZNF446, ZNF45, ZNF454, ZNF461, ZNF462, ZNF468, ZNF470, ZNF471, ZNF473, ZNF473CR, ZNF48, ZNF480, ZNF484, ZNF485, ZNF486, ZNF487, ZNF490, ZNF491, ZNF492, ZNF493, ZNF496, ZNF497, ZNF501, ZNF502,
ZNF506, ZNF510, ZNF512, ZNF514, ZNF519, ZNF524, ZNF525, ZNF527, ZNF528, ZNF529, ZNF540, ZNF544, ZNF546, ZNF548, ZNF551, ZNF554, ZNF555, ZNF557, ZNF559, ZNF559-ZNF177, ZNF562, ZNF564, ZNF566, ZNF568, ZNF57,
ZNF571, ZNF572, ZNF573, ZNF574, ZNF577, ZNF578, ZNF579, ZNF582, ZNF583, ZNF584, ZNF585A, ZNF585B, ZNF586, ZNF592, ZNF594, ZNF595, ZNF597, ZNF600, ZNF611, ZNF613, ZNF614, ZNF615, ZNF619, ZNF621, ZNF623,
ZNF627, ZNF628, ZNF630, ZNF639, ZNF653, ZNF660, ZNF664, ZNF664-RFLNA, ZNF667, ZNF669, ZNF671, ZNF677, ZNF680, ZNF681, ZNF682, ZNF684, ZNF687, ZNF689, ZNF69, ZNF691, ZNF696, ZNF7, ZNF700, ZNF701, ZNF706,
ZNF707, ZNF708, ZNF709, ZNF71, ZNF717, ZNF718, ZNF721, ZNF724, ZNF726, ZNF737, ZNF74, ZNF747, ZNF75A, ZNF76, ZNF761, ZNF763, ZNF764, ZNF765, ZNF77, ZNF770, ZNF772, ZNF774, ZNF776, ZNF777, ZNF780A,
ZNF780B, ZNF781, ZNF782, ZNF783, ZNF784, ZNF785, ZNF786, ZNF788P, ZNF789, ZNF79, ZNF791, ZNF793, ZNF8, ZNF800, ZNF804A, ZNF808, ZNF81, ZNF813, ZNF815P, ZNF816, ZNF816-ZNF321P, ZNF821, ZNF829, ZNF83, ZNF830,
ZNF836, ZNF841, ZNF844, ZNF845, ZNF846, ZNF853, ZNF862, ZNF875, ZNF878, ZNF879, ZNF883, ZNF91, ZNF92, ZNF93, ZNFX1, ZNHIT1, ZNHIT3, ZNHIT6, ZNRF2P1, ZNRF3, ZPR1, ZRANB3, ZSCAN1, ZSCAN16, ZSCAN2,
ZSCAN21, ZSCAN22, ZSCAN23, ZSCAN25, ZSCAN26, ZSCAN30, ZSCAN31, ZSCAN32, ZSWIM1, ZSWIM2, ZSWIM3, ZSWIM4, ZSWIM7, ZUP1, ZW10, ZWINT, ZXDA, ZXDB, ZXDC, ZZEF1, ZZZ3
